Organism: Rattus norvegicus
Source: Alliance of Genome Resources disease annotations
Evidence codes: IEA electronic annotation

Associated genes (1):
- Mafb (MAF bZIP transcription factor B): implicated via orthology, IEA based on MAFB (Hsa)

Disease: Duane retraction syndrome 3
A Duane retraction syndrome that has material basis in heterozygous mutation in the MAFB gene on chromosome 20q12.
Identifier: DOID:0061029
Synonyms: Duane retraction syndrome 3 with or without deafness; Duane retraction syndrome type 3; Duane syndrome type 3; DURS3
Parent terms: is a autosomal dominant disease; is a Duane retraction syndrome
